Relations of Homo sapiens SEPTIN1 in curated interaction databases, through Pathway Commons

SEPTIN1 interacts with AMOT (IntAct/BioGRID) [PMID 25416956, 31515488, 32296183]; APP (BioGRID) [PMID 21832049]; ASB7 (IntAct/BioGRID) [PMID 26186194, 28514442, 33961781]; AURKB (IntAct/BioGRID/HPRD) [PMID 16179162, 21988832]; CFAP69 (IntAct/BioGRID) [PMID 30021884]; DDIT4L (IntAct/BioGRID) [PMID 32296183]; DNAJB13 (IntAct/BioGRID) [PMID 32296183]; GORASP2 (IntAct/BioGRID) [PMID 32296183]; GPSM1 (IntAct/BioGRID) [PMID 32296183]; H1-2 (IntAct/BioGRID) [PMID 30021884]; H1-5 (IntAct/BioGRID) [PMID 30021884]; H2AC4 (IntAct/BioGRID) [PMID 30021884]; H2AC8 (IntAct/BioGRID) [PMID 30021884]; H2BC21 (IntAct/BioGRID) [PMID 30021884]; H2BC9 (IntAct/BioGRID) [PMID 30021884]; HMGA1 (IntAct/BioGRID) [PMID 30021884]; HSF2BP (IntAct/BioGRID) [PMID 32296183]; LNX1 (IntAct/BioGRID) [PMID 32296183]; MID2 (IntAct/BioGRID) [PMID 32296183]; MRPL12 (IntAct/BioGRID) [PMID 32296183]; MYO18A (IntAct/BioGRID) [PMID 26186194, 28514442, 33961781]; NIF3L1 (IntAct/BioGRID) [PMID 32296183]; NRDC (IntAct/BioGRID) [PMID 26186194, 28514442, 33961781]; PICK1 (IntAct/BioGRID) [PMID 32296183]; PIH1D1 (IntAct/BioGRID) [PMID 32296183].
SEPTIN1 interacts with RAD21 (BioGRID) [PMID 22145905]; RIPK4 (BioGRID) [PMID 26972000]; SDCBP (IntAct/BioGRID) [PMID 32296183]; SEPTIN10 (IntAct/BioGRID) [PMID 26186194, 28514442, 33961781]; SEPTIN11 (IntAct/BioGRID) [PMID 26186194, 28514442, 32296183, 33961781]; SEPTIN12 (IntAct/BioGRID) [PMID 21516116, 25416956, 31515488, 32296183]; SEPTIN14 (IntAct) [PMID 17922164]; SEPTIN2 (IntAct/BioGRID) [PMID 26186194, 28514442, 33961781]; SEPTIN3 (IntAct/BioGRID) [PMID 26186194, 28514442, 32296183, 33961781]; SEPTIN4 (IntAct/BioGRID) [PMID 26186194, 28514442, 33961781]; SEPTIN5 (IntAct/BioGRID) [PMID 24722188, 25416956, 26186194, 28514442, 32296183, 33961781]; SEPTIN6 (IntAct/BioGRID/HPRD) [PMID 16189514, 25416956, 26186194, 28514442, 32296183, 33961781]; SEPTIN7 (IntAct/BioGRID) [PMID 26186194, 28514442, 33961781]; SEPTIN8 (IntAct/BioGRID) [PMID 26186194, 28514442, 33961781]; SEPTIN9 (IntAct/BioGRID) [PMID 26186194, 26871637, 28514442, 33961781]; TEX11 (IntAct/BioGRID) [PMID 25416956]; TOLLIP (IntAct/BioGRID/HPRD) [PMID 16189514]; TRIM25 (IntAct) [PMID 20064372]; UBC (BioGRID) [PMID 23314748]; UBE2I (BioGRID) [PMID 32296183].